Gene set: SNU449 LIVER
Species: Homo sapiens
Database: Enrichr library Cancer Cell Line Encyclopedia
Set type: genes highly expressed in a cancer cell line relative to other lines
Resource: https://portals.broadinstitute.org/ccle/home

Genes (133):
ABCA6, ABCA8, ABCB1, ABCC9, ADAMTS15, ADAMTS8, ADGRF5, ADRA1B, ALPK3, AQP1, ATRNL1, B9D1, BCAR1, BCO1, BEAN1, BMP15, BMP3, BMP5, BRINP1, C5orf46, CACNA2D3, CACNG4, CCDC198, CEP250, CHIA,
CHST9, CLDN2, CLSTN2, CLTRN, CLVS1, CNN1, COL21A1, DENND2A, DIO3, DIO3OS, DIRAS2, DLK1, EDN2, EFHB, EPN2, ERBB4, FGB, FGG, FMO3, FXYD6, FZD2, GFRA1, GIP, GPR31, HNF1B,
HOGA1, HS3ST6, IAPP, IDNK, IFNA16, IL3, KCNB1, KCNJ15, KCNJ8, KLHDC7A, KLHL4, LHX1, LOC100192378, LOC100379224, LOC100505562, LOC100505601, LOC100505942, LOC100506371, LOC100506496, LOC100506591, LOC100506929, LOC100507475, LOC100507487, LOC100507531, LOC100507596,
LOC441461, LOC574538, LRTM1, MAOB, MAPK7, MDGA1, MGARP, MIR1915HG, MMP24, MSL3, NR5A2, OXTR, PADI2, PAQR9, PARD3, PAX9, PCDHB12, PCDHB7, PCDHGA10, PDGFB, PKHD1, PPY2P, PRR23E, PRR35, PTH1R,
PURG, PXDNL, RGN, RGS5, RGS7, RGS9, SAA3P, SEMA3E, SFRP4, SHC3, SKIDA1, SLC17A3, SLC22A8, SLCO1A2, SPACA7, SPNS2, SSTR2, SULT1C4, SYT13, SYT15, TBX18, TM4SF18, TMEM37, TNFAIP6, TRIM36,
TTL, WNT1, WNT2, WNT7B, XK, ZNF205-AS1, ZNF560, ZSCAN20
